LINC02054
Homo sapiens, Enrichr library lncHUB lncRNA Co-Expression

Set type: genes whose expression correlates most with the named gene across public RNA-seq samples
Resource: https://amp.pharm.mssm.edu/lnchub/

Genes (100):
GLTPD2 TSACC PLAC8L1 XTBD1 FDPS PGAM2 TF CT45A8 SPATA24 SPRN ZNF444 GFY BANF2 ASGR2 SERPINA1 TM4SF5 AHSG ASGR1 CSTL1 CT45A9 HSPB9 MRPL27 GBX1 GOLT1A MTG1
CST8 VNN3P SURF2 SLC10A5 NPC1L1 CCDC167 APCS CHRD RNF181 STKLD1 SLC22A9 AFP LRG1 SIRT4 CCDC107 ACAT2 NDUFAF2 ST20 SAT2 NPS TMEM86B SPAG16 LEAP2 NOG ATP5ME
SHISAL2A GUCY2D CGREF1 CACFD1 GALK1 RSPH9 ZFAND2B FABP1 EBP BLOC1S4 SMIM11B CHST13 CT45A2 ZNF781 SPATA45 TAF7L KCNS2 EXOC3L4 CT45A5 NDUFAF8 CRYBB2 HSD17B7 SURF1 EPO CT45A7
FXYD1 PLA2G12B MMAB MCCD1 CT45A6 SOAT2 APOA2 GABRR3 C19orf18 FOXA3 VWCE SERPINA7 C4BPB C17orf100 ACTRT1 GALT SMLR1 NPB THPO MYL5 CT45A10 HSCB CCDC38 APOC1 ANGPTL8
